Organism: Homo sapiens
Source: ChEA3 tissue library, breast
Content: genes co-expressed with the factor in samples of this tissue

Co-expressed genes (300):
LCMT1, ZNF622, DDX23, RRN3, RP11-145E5.5, CNBP, ZFP62, UBFD1, APH1A, EIF4B, MOAP1, FAM120AOS, ZSCAN32, PLEKHF2, RP11-262H14.5, DDX42, CREBZF, SMARCD2, DIDO1, RNF139, FLYWCH2, RPL30, COG3, CTD-2319I12.3, PRPF3,
HMGN1, ZNF75D, PLA2G3, KCTD15, ZNF12, ZNF852, BOD1, OR8G7P, BUD31P2, SERTAD3, ZNF48, ERN1, SRSF9P1, AC138517.5, RP11-414H17.2, MTCO1P44, SAP18, BCRP6, HSPD1P15, RARRES2P6, ZNF629, ZNF140, RP11-564C4.4, RP13-60P5.2, RP11-111E14.2,
RP11-281B1.2, CTB-162E12.1, GAPDHP56, TBC1D10A, STARD10, DEFB129, RP11-325K19.6, RP13-238N7.2, CCNT2, GUSBP10, IGKV2-26, AP000593.6, ZNF627, KLHL12, BOLA1, ZNF174, IST1, RP11-565H13.3, COX6CP5, RPA2P1, DBIP1, RP1-232L24.1, RAX, OR5B21, MTND1P27,
FOXA1, RP3-435K13.1, MTND2P19, RPL7AP69, GRHL2, CTB-78O21.1, RP11-108N13.1, RP11-666A20.3, VN1R11P, IGKV3-25, OCM, INTS14, MRFAP1L1, PGBD4P4, MREG, DUSP29, AC007041.2, ALG3P1, TAF7, PRAMEF2, RP11-1021O19.2, CMTR2, DHX40, JPT2, DEFB125,
FAM86MP, PSPC1, IFNA22P, OR4A48P, RP11-432N13.2, COX6CP1, UBALD2, NECAP1P1, SPOPL, RP11-40B20.1, POM121L12, RP11-641C17.3, MAS1LP2, SIX6, TBK1, SALL4P7, SLC35A1, RP11-163O19.3, PSMD7P1, TARBP2, SS18L1, RP3-445O10.1, RP11-241M13.2, RP11-688H10.1, MIER3,
DNAJA4, EARS2, ZC3H11A, ELOCP19, SETD3, SGO1P2, ZNF165, ZNF700, KLF1, UQCC4, ZNF410, RP11-638L3.2, NDUFS6P1, ERI2, LRRC1, OR1N1, MED28P4, XBP1, ATG16L1, AL121657.4, COP1, LRATD2, FEM1B, EPB41L5, RP11-175P19.2,
CDH1, ZNF322, PPP1R15B, SNRPGP14, TUSC2, SETDB1, GPHRB, RP11-511B7.1, ZNF664, TMEM183A, CDC50B, USP7, KIF22, SEPHS2, PRPF39, LTAP1, CCNT1, KMT5B, CYB561D1, MORF4L1P5, CDKN1B, RP11-313I2.13, IGKV2D-26, RP11-646J21.7, API5P2,
TBC1D30, HOXA3, TRIM37, SAMM50P1, OR52X1P, ENSA, GOLGA5, ZMYND11, RP11-665C16.1, RPS6KB1, MRPS34, DNPEP, RP11-57B24.2, PRMT6, MKS1, CERS2, HARS2, GOLT1A, NUDT16L1, MBTPS1, RP11-768G7.1, POLR3E, OR8H1, AAMP, SRSF1,
RPL21P103, C17orf58, PRTG, C6orf118, ATP5MC2, TIMD4, TYW2, PPM1D, PPM1H, RPS3AP30, GTF2IP4, SMG8, CBX8, SEPHS1P4, PPP6R3, RPS26P5, FAM201B, AC245015.1, ZNF597, MAZ, TOP2B, ATP6V1G1, ZNF146, SDHAF1, RPL32P33,
ZNF572, PCMTD2, RP11-212J19.1, MTCO3P42, YTHDF1, CSDE1, KHNYN, CDYL2, CREB3L4, DNAJA3, KANSL2, VCPKMT, HNRNPH2, SETP22, NACA, ZNF217, KRTAP1-1, SRSF9, OR7E26P, RBAK, NDUFB10, B4GALT7, NPNT, CTPS2, AC104306.4,
GUSBP6, MCRS1, TLK2, LYSET, ATXN7L3B, ATMIN, LNX2, ZNF768, PSMD6, GPR160, ICA1, RPS17, RP11-497J7.2, ZNF24, MTMR4, PGAM1P13, CAND1, SLC38A1, ZMYM2, IGKV3D-25, PFDN5, VPS45, PRPF6, SP3, TMEM205,
SF3B1, LINC02914, SPTSSB, CPSF6, CH507-9B2.3, SPIN3, AKT1, DUSP16, EOLA2, ABAT, CNOT11, ZNF84, PRELID3B, DCTN2, RPL29P22, APPBP2, KRT18P46, ATG4AP1, FAM174B, KRT18, SCAF8, RPS15A, RP11-19H6.1, HECTD1, B3GALNT1

Transcription factor: ZNF263 (zinc finger protein 263)
